Organism: Homo sapiens
Source: Human Phenotype Ontology gene annotations

Genes with this phenotype in their diseases (1):
- ADA2 (adenosine deaminase 2): Sneddon syndrome (ORPHA:820, occasional)

Phenotype: Cutaneous necrosis
Skin and subcutaneous tissue necrosis (tissue death). Clinically, cutaneous necrosis may present as a painful and extremely tender black eschar (dead tissue found in a full-thickness wound) surrounded by dusky grey-red colored skin or as slough (dead tissue, usually cream or yellow in colour).
Identifier: HP:0033126
Synonyms: Skin necrosis; Skin necrotic patch
Parent terms: is a Localized skin lesion
